Compound: DIPRENORPHINE
Species: Homo sapiens
Database: Probes & Drugs

Targets (4):
- OPRD1 (opioid receptor delta 1): biochemical pActivity 9.52
- OPRM1 (opioid receptor mu 1): biochemical pActivity 9.66
- OPRL1 (opioid related nociceptin receptor 1): biochemical pActivity 6.51
- OPRK1 (opioid receptor kappa 1): biochemical pActivity 9.54
